GO term: release of matrix enzymes from mitochondria
Species: Rattus norvegicus
Database: Gene Ontology annotations
Description: The process in which enzymes, such as aspartate aminotransferase, are enabled to move from the mitochondrial matrix into the cytosol, as part of the apoptotic process.
Identifier: GO:0032976
Parent terms: is a apoptotic mitochondrial changes
Aspect: biological process
Evidence codes: ISO sequence orthology; ISS sequence or structural similarity

Genes annotated directly (1):
- Bax (BCL2 associated X, apoptosis regulator): involved in, ISS; ISO
